Organism: Homo sapiens
Source: Harmonizome dataset ESCAPE Omics Signatures of Genes and Proteins for Stem Cells
Set type: PubMedID
Association: gene-PubMedID associations by PubMedID of publication reporting gene signature
Measurement: association by data aggregation

Positive association (1583):
PDE4D, PPEF2, ZNF334, ROM1, ELOVL2, MRPS6, TEX26, BTG1, NOTCH4, ANKRD37, SLC2A4, SMTNL2, SLC5A3, IFNAR1, MKRN2OS, PTBP2, SLC35F1, UROC1, B3GALNT1, APBA3, BTRC, SPSB4, ZBTB44, CCDC24, ADH1A,
CYP39A1, SFTPD, EFHC1, ABCD3, SLC15A2, TRIM23, CCDC43, FAS, PRDM8, PODXL, ZNF25, BCL7C, FZD7, SLCO2B1, TFPI, TMC8, RFLNB, CACHD1, PDZRN3, SGCZ, CTTNBP2, SLC37A4, NRP2, BAIAP2L2, TSC22D3,
CD46, PLSCR1, LATS2, P2RX4, EML6, CTSH, RIN3, ST6GALNAC2, SPPL2A, TMEM80, CLIC6, CNST, KIRREL1, GSTM1, RFX2, GPRC5C, PDE8B, IGF2BP2, EBF2, C9orf50, TM6SF1, CH25H, CXCL14, DENND3, UBE2A,
DNAH1, SRGAP1, TP53INP2, TFAP2D, GPC4, FRMD6, MATCAP1, TFCP2L1, YPEL2, SLC22A13, MFGE8, POM121L2, ASAP2, ABLIM1, ICAM5, TPH1, EFCAB14, USP9X, KLHL21, DLEU2, GGT7, LPIN1, PARP14, SLC22A5, RDH5,
ROBO1, PODXL2, PIGS, OR52A1, SLIT2, ATG4C, HOXA5, MAML1, ADRB1, PTPRT, ARMC9, SYNE2, EPHA1, GDF9, HID1, COMMD3, EYA4, SLC17A5, RASGRP1, KHDRBS1, NKD2, TMEM106A, ANK3, TNRC6C, DOC2A,
GALNT18, SLMAP, TRAK1, FAM13A, CIT, NDUFAF5, EGLN1, IDH1, KDR, RCN1, TCF20, INTS6L, PHEX, TPD52, NXPH3, SERINC5, LHFPL1, GBP5, RAB37, PLLP, MAPRE2, DNAH11, LIPE, ACSBG1, MACROH2A2,
KCTD18, REP15, ALOX12P2, FAM171A1, CFAP20DC, NCK2, TENM4, MYBPC2, BMAL1, NR4A2, AKAP13, KCNH3, SFXN4, LNX1, SPSB2, SLC12A6, MOGAT2, ZDHHC13, IRAK4, OR2A5, CNNM4, BOLL, FLVCR2, P2RY12, SAPCD1,
GABRG1, SENP7, RAB11FIP5, SYNPO2L, RFX8, TBX4, SF3B1, SEMA6A, DMRTA2, SKAP1, SMAD7, BEND7, LPAR6, TBCCD1, OSBPL11, DDAH1, HAPLN3, BRWD1, MOB3C, TET2, MED12, CRB3, TET3, CLASP2, PRAG1,
KCNG3, RABGAP1L, ATG16L2, EXOC1, FGD3, CNKSR3, MFSD11, KLHL32, RECK, SOX21, LMCD1, DECR1, CHRNB1, NAGLU, FABP1, RGMA, ADD3, CHM, MPZL2, AMHR2, TCEANC2, NRCAM, PROKR1, AIG1, CHMP4B,
OSBPL3, SAA2, LIPH, NCOA6, FGFR1, SLC22A17, TIAM1, SPATS2L, SLC6A4, ARHGEF26, SLC6A3, RHOB, LCK, AFF1, DNAJC6, NEFL, BMP6, PNPLA5, PRSS56, SLC36A1, GSTA4, TGFA, RUNX1, RAMP1, FAM135B,
FBXO4, PGM5, FHL1, KRT35, PHLDA1, HS3ST3A1, NSG2, INSR, SH2D4B, CDK19, DENND1C, LMO4, EXPH5, SNAP91, SHB, OTUD7A, STARD13, TDH, MSH5, JRKL, TLCD2, NRK, NLRC4, TMEM44, FSTL1,
PPP1R42, HOXA4, GALNT9, SPINK1, TULP3, ROR1, PARP4, APOL6, CPNE2, UCHL1, B4GALT4, NANOS1, LETM2, KANSL1L, PDPK1, MAPKAPK2, HDHD3, UNC93B1, AGPAT4, ARHGAP33, EIF2AK4, HOXA1, ZFPM2, NOL3, CD24,
TTC9B, PIANP, JAZF1, NARF, CDR2L, DPY19L1, BOC, C1GALT1, CDX2, TSHZ1, SLC6A14, PDHX, GPAM, ACVR1B, C11orf87, ELMOD2, CLIC1, ZBED3, ARHGAP31, SNX19, PCDH8, KCTD2, ATXN1, TRIB3, POFUT3,
VIM, TLE1, C10orf53, LCN8, FSCN3, TMEM33, DEDD2, GSTM3, GFRA1, ATP6V1C2, AQP11, KAZALD1, GRM6, PLPP6, KIFC2, TIE1, NEK5, ST3GAL1, ARHGEF28, TP53INP1, CDKL3, LRRC56, PCDHGA3, RAI14, CPEB4,
GRK3, YOD1, CCNA1, NSL1, TNIP1, NUP62CL, IFIT2, CYLD, SRGAP3, PGM2, SPTLC2, CYP26B1, WWP1, PENK, PXK, SOX6, DGKI, ZHX3, PFN2, GMDS, MCOLN2, PALM2AKAP2, PAQR8, AGO4, SBF2,
RNF180, ASNS, ATP5PD, AQP9, TMEM130, TLCD5, TF, APBB1IP, SLC36A3, TPPP, COL4A5, GRIA3, ZNF382, PPIC, ZFP91, PARP3, CNN3, NUMA1, SERPINB1, RGS8, ARID3B, GLIS3, PTPRA, SLC4A2, CHD7,
PDE4DIP, PTPRJ, IQGAP2, FABP7, TOX3, HRG, FLJ22184, SLIT3, TGFB2, HIP1R, TERF2, AP3M2, LIMA1, VPS54, TLR2, PABIR1, GPRC5B, SLC6A11, FOXC1, LRRC9, DNMT3A, LRRN1, BMI1, LAPTM5, SORCS2,
CHPT1, CYP1B1, TMEM64, MESD, CNIH4, MGAT5, PPP3R2, CD109, STAR, HSD11B1, GSDMA, FRMD4B, GJA4, BTBD17, VCAN, ABHD2, DAPP1, CLSTN2, MARCKS, TMEFF2, RIMS1, DUSP14, PBXIP1, SYNRG, NSMF,
CRABP1, FZD1, MFNG, C1QTNF1, KRT12, OR7A5, PLIN2, PPP1R3B, CCDC172, SLC35G1, PLXNB3, LMBR1, IL1RAP, ENTREP3, SOBP, PAIP1, RNF43, SLTM, ACP7, MSX2, RCOR1, ARHGEF2, KY, CMYA5, XPNPEP2,
CTC1, MPP1, SHISA3, LY6G6D, SLC45A3, CALD1, CLEC4G, GLI3, GFRA3, TFAP2C, GRIN3A, UBE2U, CFAP45, DOCK5, NHLRC2, PCYOX1L, SYNM, TRIM61, LCLAT1, ARFGEF3, SLC25A43, C1QL3, HOXA7, LOC81691, THBD,
HSF2, OTX2-AS1, DYNLT2B, TANK, DGKK, TMSB4X, SERPINA1, PPP1R14D, CXCL12, SNTG2, GABRA2, IGFBPL1, NFIX, SLC25A41, DCUN1D3, TEX13B, WSCD1, RNFT2, ASIC2, KHSRP, TAF1B, LAPTM4B, CXCL3, LAP3, CAP2,
CLEC16A, RCBTB2, ARMH1, PARP11, ATF5, ADAMTS15, FAM169BP, LRRN2, HBE1, MAF, ADAMTSL1, GABRD, ST6GAL1, ALKAL1, PER2, RIPK2, CCSAP, RELL1, SLC26A10P, RRM2B, SLC6A17, CRYGB, ZNF7, ITM2A, MAST4,
C1orf21, MEIS2, SLC25A30, FHDC1, KHDRBS3, SGCE, NREP, PCMT1, ARHGEF10, BICRA, LAMC2, DNAAF9, JAG1, PADI4, PDE1C, EPC2, NEAT1, ESRRG, VTI1A, SEMA3E, OPHN1, NKX2-3, RBP1, APCDD1, FLT1,
ZBTB33, SGO2, SACK1E, SDCCAG8, SLC9D1, SERTAD2, ACTN1, ACKR3, GRIK3, COL11A1, IL36R, DCLK3, COTL1, FN3K, PFKFB2, C5orf46, GFI1B, PLSCR2, TMEM47, LMBRD1, NRSN1, GNAS, PGC, FHIP2A, COL5A2,
PRSS16, CMTM7, MAP3K8, BMP4, LYPD6, STC2, VEGFC, STAMBPL1, BAIAP2L1, MRTFA, SH3BGRL, KCNAB3, PPP4R4, SLC9A9, ZNF563, ARID5A, ZNF672, CACNA2D3, CASQ2, TJAP1, PHAF1, TWF1, CCNG1, SUSD2, RAC3,
SFRP2, SNX21, NT5DC3, RETREG1, ARMH4, SP8, ZNF521, SIX5, PC, SYNJ2, TXN, S100A5, IGSF11, ZNF24, HDAC4, PRR14L, ELAPOR2, HRCT1, ZC3HAV1, LURAP1L, BAG2, SETBP1, SLC29A1, VWA7, MINDY2,
SCGB3A2, PPM1E, CMKLR1, AHSG, ARK2C, OR8B8, DMXL2, FAM13C, ZNHIT6, LRP6, TESK2, LIX1, PLPP3, MPPED2, GIP, ZNF251, METTL27, CLDN20, CAMK2N1, EPHB6, TACC1, ZFAND4, SPINT1, KCTD19, SYDE2,
GZMH, SPRED1, CTXN3, GYG1, TIGAR, PCDH19, EP300, STARD9, SEC14L1, C1GALT1C1, KATNIP, SBSPON, TMEM51, CEMIP2, CLASP1, CAGE1, PPP1R3C, CSNK2A2, FMO1, IFIT1, CTIF, ADAM1A, SOX11, LETMD1, TLE6,
EGR1, SLC35D4, INSM1, FGF10, MAGEE1, TP53RK, TNFRSF19, NPB, SEL1L3, PRR15, SLC22A15, VEZF1, PLPPR4, AADAT, DKK3, AHSP, PLA2G4C, RASGRP4, CPD, SLC11A2, ADM, ABHD16A, NINL, MMD, DNER,
TBC1D8, RNASE2, ANXA7, ILDR2, PATJ, HMGB3, UPRT, OLIG1, INSYN2A, WDR17, CCL17, SLC2A3, NPY, ERICH3, CA12, SLC2A1, SELENOP, SSH2, RFNG, RAB39A, MICAL2, TCEAL8, FNDC1, PYGO1, DUSP26,
DPYS, CDH3, MLLT3, HADH, ISM1, INHA, CCDC148, VAX1, FGFR2, CDH2, PPP1R3G, ADAM29, PTER, CXCR4, FHOD1, ARPC2, SOS1, CERS6, DPYSL5, PRDM13, CALM3, PKIB, PPT2, SOSTDC1, TRAK2,
YES1, SPMAP1, SCN9A, PNRC1, DACT1, TMEM144, PIGN, DSG2, HSPB8, CA8, CXCL1, PHLPP1, NR2F1, TMEM218, OBSL1, AFF4, GGTA1P, OLFML2A, DOCK8, DRC3, SPMIP4, EFNB3, RAB3IL1, EFCAB11, PIP4K2A,
LY6G6E, IRX4, SGPP1, AMOTL1, PXMP2, HOXA11-AS, RNASE12, FAM163A, UGGT1, LIF, POU4F2, TTC7A, PTGER2, MYO15A, TXNDC2, CITED4, SLC22A23, YIPF4, CPVL, CD2, PIK3CB, SLC50A1, RAB27A, BTLA, MGP,
VEGFB, KIF17, LIN54, WIF1, DNAH2, SDC2, SMG7, SPTLC1, ZNF780A, IGSF3, MYO5C, MOB4, DIP2A, RASL11B, INSL6, CYP1A2, POPDC1, C8orf88, ALDOC, DMGDH, MGARP, UGDH, MAP4K3, ENPP4, SCN4B,
IRX2, RCAN2, PCNT, MYCL, HHAT, GDAP1, ZSWIM6, CASZ1, ADAMTS7, IGFBP5, ONECUT2, PPM1L, GATD3, EEIG1, SCUBE2, ARHGAP21, TRPV4, IKZF4, HHEX, BCAS3, DDAH2, NEUROD1, FGL2, SRPRA, ANP32A,
PROCA1, MOB3B, DPYSL3, TEAD1, FOXD4, PRMT8, AKAP11, PLEKHN1, SMAD3, BAALC, ALPK3, BMP7, CPNE8, PRR18, ULK3, RAB30, ANAPC2, ZP2, RAPGEF5, UBA2, CYP26A1, TYW3, CLDN5, FKBP14, RAB6B,
CIC, LIMCH1, POC1B, ELP4, FBXL20, LMAN1L, LY6E, TNS1, FANCG, UHRF2, USP43, DRC8, SEPHS1, CDC25B, TMEM25, NUDT4, ARSB, TTLL7, EOGT, FRAT1, THEM5, NT5E, TBX3, PPFIBP1, MUC13,
NLK, ADA, LONRF1, ARHGAP29, PNPLA3, GAD1, OR8D2, SHE, PLCD4, HEG1, PHF21B, MAD2L1, SUSD1, GPX2, CDIN1, BTN1A1, NSD3, PRXL2A, LIX1L, LDAF1, COL4A6, OPN3, KLHL2, HACL1, MID2,
CPLX2, CDH11, CD276, PNMA8B, OGT, CCDC82, KIFC3, NFE2L3, SYAP1, CNNM1, ADCY10, HSD17B3, CD40, CASD1, PTPRZ1, ANXA11, ADAM9, AK3, DNAH17, NUDT7, EMX1, OR6P1, PLP1, OR4C13, PTGS2,
SNTB2, HEBP2, RB1, PCDH20, SIPA1L1, TMEM200A, TUBGCP5, LAMA1, ZFHX3, NDFIP2, IRF6, EFEMP2, PNLIP, PLS1, PAPOLG, GRID2, HEXB, RTBDN, RGS7BP, TGM3, ALDH1A3, FBXO10, EPB41L4B, ITPR1, NXNL2,
GPR142, RAB11FIP3, DCAF10, KCNQ4, AQP7, LCP2, RIGI, B3GLCT, SOX13, EML1, SLC25A20, MBNL3, GALNT5, DICER1, FAM221A, ZFP41, TBC1D16, NCF2, SLC35F3, CBFA2T3, KALRN, CTNND1, BCL6, NKX2-6, VGLL2,
TRIM68, SNX1, TGFBR1, STAT3, SLC34A3, SORL1, ZMYND10, TMEM82, NME2, PARM1, CUX2, SPAG4, IGFBP2, KPNA7, NDRG4, CNPY1, MMP24, GLA, MBTD1, OR6N2, ABHD15, PGAP6, PLAAT3, MIA3, PROK1,
PCLO, SSTR2, KRCC1, FEZ1, NAGS, FBXL17, SLC35D3, PPARA, PCDHGC5, SBK1, SESN3, TRIM65, ADGRG2, FMN2, MOCS2, TFAP2A, ACKR4, LYRM1, GPR162, PHC2, PLA2R1, CLIC3, HS6ST1, LRRC15, DLG5,
CLN5, JAM3, ST8SIA6, KIT, NAV1, PRELID2, TXNDC12, MPPE1, AGTR1, C3orf18, MAB21L1, BHMT2, MYRFL, METRN, NR4A1, SMS, MOSPD1, BAZ1A, TMPRSS5, SAA3P, SH3PXD2B, TTC28, SLC16A9, LILRB4, SCMH1,
GAS2, SLC30A2, PRNP, ONECUT1, FGG, PTBP3, ISL2, ST8SIA5, GCM2, ZNF608, SPG11, PGA5, PXYLP1, HEATR6, SAT2, ANKRD28, MKRN3, GALNT1, PIP5K1A, PDLIM2, PELI1, GLRA2, FOXD1, DNAJA4, SECISBP2L,
PACSIN3, CAMK2D, CDC42EP4, TTBK2, SH3RF1, EIF4G3, AMOT, ZNF202, NANP, RBM44, SLC25A47, ATOSB, IGSF10, SLC44A1, RPS6KA2, DDHD1, TIAM2, CHD3, OVGP1, DOCK10, NHS, MYO10, CASK, DUSP6, PINK1,
TLNRD1, CUEDC1, ENPP5, DRP2, GATA6, IL10RB, GPC3, CXCL17, GUCY1A1, STAT5B, DMRT3, TCN2, SERPINE2, MEX3B, MAML3, CREB3L2, MTARC2, PAK1IP1, VAMP2, TIMP4, RNF7, PRMT2, CEACAM1, ADGRG6, CD200R1L,
MPPED1, ERBIN, TTC12, EPB41, SHTN1, FGFBP1, OLIG3, NKAIN3, EPHA7, PRG4, PTN, DBNDD2, CCDC68, APH1B, GPRC5A, LACC1, NRARP, TNFAIP8, RSPH9, GNAT1, ADAM11, MVB12B, GRSF1, WIPF1, FBXO31,
CCNT2, MYH9, CBLN1, NLGN3, NXN, DTX3L, SLC31A1, PLA2G7, PTPRD, ST8SIA1, USP49, VTA1, FNDC3B, SLC9A7, GRID1, TRIB2, IL20RA, DRAM2, SLC2A5, CREM, LMO1, MARCKSL1, MYO5A, HIPK2, RBM24,
ZFP30, DENND1A, CA13, CLDN10, TDRD5, GLRX, BHMT, SPACA7, RRAGD, FREM2, SNX25, NEDD4L, GNB4, ESR1, SRRM4, IGF1R, MAP9, ZYX, GCKR, VEGFA, ZIC1, S100A16, RGMB, GLTPD2, CNTLN,
NUMBL, SLC35D2, HOXC4, UNC79, IL4I1, RAB18, HOXA10, STARD8, MTNR1B, RIPK4, FYTTD1, NSFL1C, NXPE4, TRIM36, ICAM4, TBC1D2, A2M, WNT5A, FGL1, ATP7B, TDRP, EN1, TPPP3, ZNF354C, DLL1,
ACP3, FIBIN, APBA2, TXLNB, FAM117A, CEBPD, ACVR2A, TBX2, ZFHX2, RND2, KMT2E, VPS35L, PLEKHG3, APLN, MYL6B, MALT1, HGD, CDAN1, STX3, PRKAR2A, NMNAT2, FAM53B, BACH2, MEIS1, ASIP,
SLC45A2, GPR84, DSCAM, ST3GAL6, C8orf33, LRIG1, STAC, SLC40A1, KANK1, RASGRF1, ALDH1A2, CEP112, GLOD5, PLEKHG5, ZSCAN29, ARSI, PPP1R16B, TSC1, FBP1, STXBP4, NEDD9, NBEA, OCRL, ZNF790, MUC1,
ELOVL7, OLFML3, INHBE, MORC4, CAV2, TMEM131L, LGR4, KCNK6, ARHGAP17, DEXI, HS3ST3B1, CIDEA, TMEM243, RASA2, MYO1E, LRRFIP1, HMGN5, ACOT2, POU3F2, SLC25A51, PHACTR1, SLC9A6, CD34, FGD4, NOD2,
FOXA3, PRICKLE2, ARMCX4, PPP1R12B, ITGA1, SNX10, ZCCHC13, TMEM50B, ALDH5A1, DDI2, LHX5, CHAD, TCAF1, CCDC39, GMNN, ABCB11, CPN1, NR3C2, LRRC8E, SCCPDH, SLC25A26, TBC1D9B, UBA3, H2AZ2, IFT70A,
OTX2, SPAG6, ANKRD23, C1orf54, C9orf152, PRKCH, ALG13, MTM1, ZNF282, ARID5B, FAM241B, NKX6-2, KIF13A, CRYM, TRPA1, ACOT1, MOXD1, LDHAL6B, POLR3GL, TCIM, PRND, CCNG2, EPHA4, CRAMP1, ITSN2,
FBXO32, SUOX, MBP, MANSC4, FAM171B, GJD3, ATP12A, PREX1, FGF22, AEBP2, ETL4, IRS1, MECP2, FRMD5, RNF122, RFX3, C1S, OR13G1, RBL1, LGALS12, ID4, GNAO1, ADAM23, SGCB, FSD1L,
TMEM273, MKX, PRICKLE1, PHKA2, HSH2D, RHCG, MSANTD1, SLC24A5, GNA14, ZBTB18, GFOD1, BMF, ISL1, LIPA, LAMB3, ZBTB10, CST9, EMX2, ADAMTS9, SNX29, MYOCD, GARIN5B, SPHKAP, PID1, MAN2A1,
RAB11FIP1, FEM1C, CRABP2, ZBTB4, UBALD2, H1-0, ILDR1, FBXL8, ABCG4, SLC25A2, CPLX3, SLC25A4, RNF135, JAK2, CMIP, RAB29, TRIP11, HEY2, FETUB, GPSM2, MORN1, PDZRN4, HIVEP3, LRIG3, CDK6,
EIF4E2, CXCL5, CTNNAL1, CHN2, MEOX2, CRACDL, LARGE2, GYS2, DPYSL2, PTPN14, TTC9, LY75, KIAA1614, RERG, ULK1, SALL3, TBX6, NTRK2, ENTPD2, ZFP90, FBRSL1, CHST10, UNC13B, FRRS1L, PRTG,
FABP3, RNF183, PDHA1, ARMC10, CDK14, MSS51, SLC38A3, GLB1L2, ZNF667, MOBP, OR4Q3, PLEKHH3, PLB1, ALK, PTGR3, MPDZ, LY6G6F, ACYP2, KAZN, ELMO2, PTAFR, PKNOX2, CSRP3, NID1, TMBIM1,
ADGRV1, NR6A1, CRYZ, IFNAR2, RSPH10B2, OR4D5, ZSWIM9, JAKMIP2, SATB2, TNFSF18, BRPF3, CHRNA1, COL20A1, TMOD4, FBLIM1, STAT1, ZBTB46, SLC25A18, SLC1A4, ALPL, RNF24, KLHL29, TMT1B, RBKS, LRRC31,
YPEL5, FSIP1, PITPNA, SHROOM3, ARL6IP6, PIK3R1, LRRC46, GADD45A, SRC, PRKG2, PLXNC1, GCH1, DNAH8, FAM170B, AK8, FKBP15, CCDC122, LRP4, PLEKHG1, VASH1, KIF5A, CRTAC1, NFIB, ALDH1B1, RNF152,
CLDN3, GSK3B, PROX1, TDRD7, IFNGR2, ZDHHC14, SORBS1, PPME1

Negative association (530):
CYP51A1, H2BC15, CNIH3, DLX6, CPEB1, HS6ST2, FOXF2, ENO3, CRHBP, FCGRT, DBN1, GLRB, CYTIP, GPR27, CFAP74, ACTL7B, GPR45, AHR, CD59, CHRD, HES2, HSBP1L1, ANKRD49, DUSP9, FGF18,
CYP11A1, CSMD2, APLP1, CABP2, ATP1A2, EHBP1, ANKH, GPM6A, FSTL5, BMP8A, GPC6, HRC, GBP3, ALOX5AP, BMPR1B, ADORA2B, HIVEP2, GALNT6, CDRT4, FGF4, CFC1, AKNA, GCA, GCK, DPYSL4,
BATF, CRLF1, ADAMTS5, CRTAP, CDX4, CDKL1, BICDL2, ART3, GSTP1, C1orf56, FBLN1, CEACAM20, GBP1, BMPER, CACNB2, EXOC3L4, GSTA1, COL26A1, CFAP144P1, DHCR24, GPX7, AMN, AKAIN1, FOXN4, TEX55,
CTSS, AP3B2, CALML4, CLCNKB, FKBP6, APOBEC3B, HAS1, FGR, ECRG4, ACOT12, CNN1, DHRS3, FGF13, CACNG4, HCK, FAM181A, ACSL5, GALNT3, DOCK2, ADIPOQ, LMTK1, CA3, AHNAK, ASB10, EIF1AX,
FAM3D, CABP1, FST, FAN1, CACNA2D1, INSYN1, AKAP14, GATA2, DIRAS2, SNORC, FXYD4, DNMT3B, CDH9, FOXO1, DUSP1, COL25A1, FOXD3, AFF3, BDKRB2, CAMK2A, ATP10D, ACTN2, ABCG2, CD68, ACTA1,
ARHGDIG, FBXO21, EPPK1, ANG, FHAD1, CALCA, CKS1B, DGCR2, HS3ST6, CNTNAP2, AP1M2, GALNT14, GLI2, DNAI7, COL5A3, ADAD2, CD163, FRMD4A, ECEL1, CHDH, ANKRD24, GAP43, DLL4, DRD4, FAM169A,
FGF20, BCL3, ETV6, ANGPTL4, FOXQ1, EHMT2, HS3ST1, SHFL, CYSLTR2, TLCD3B, GRB10, HAL, CD55, EEF1A2, BNIPL, ANXA10, CHST7, CSPG5, DAPK1, DCN, ASPA, COPS3, AZGP1, DAB2, HMGCLL1,
COL18A1, CSTA, DEFA3, HESX1, HLA-G, EMILIN3, DPF3, GPX4, CFAP52, ARRB1, CYP4F12, CCDC89, CLDN7, GAREM2, FGF3, GDF1, CPNE9, EPAS1, IHO1, ARTN, ABCA13, DPPA2, CNDP2, ALMS1, CDKN1C,
FTHL17, ATP1A3, DENND2D, ASGR2, EYA1, CARHSP1, ENDOG, GGT1, AJM1, CAMK2B, ATXN7L3, CACNG7, DUSP3, ARRDC1, ADGRE5, G6PC1, AMD1P2, ERG, ADM2, GCNT3, INKA1, DGKZ, CACNG8, EPB41L1, CD79B,
ATP10A, CKMT2, MAB21L4, GAS2L2, FLRT1, CUBN, APOF, FGD1, CRYBA1, CTH, EPB41L5, DRD1, GUCA1A, DUSP7, HOXB1, DMKN, FCGR2B, COCH, CASQ1, ALDH3B1, CDK2AP1, FBXL18, MAJIN, COL13A1, C19orf12,
HSPB1, CLXN, DTNA, CFAP53, RFLNA, COL2A1, CA5A, GPR83, CNGA3, CLMP, CHMP4C, CRYGN, AOAH, C4orf33, CPLX1, GSTA3, CCDC28A, COL14A1, CCDC85A, CYB5R2, EMILIN1, FOXA2, DOK2, DDX56, GRB7,
BMP8B, ARHGAP8, GOLM2, APRT, BAAT, FGF21, EPX, CTHRC1, HSPB2, VSIR, CORO7, ACKR2, H1-1, HSD11B2, CAMK1D, DGAT2, GDPD2, CFAP90, ABCD4, DYSF, CDK3, GABRA1, AKR1B1, BDNF, HRH3,
GPX6, AADACL2, CMTM4, FOXP1, HORMAD2, CARD11, GDPD3, BCAR3, FZD3, CPNE5, AIRIM, ANPEP, ADAMTS18, CPM, EVX1, CHST5, ANO2, CD8B, APOE, C2orf72, ANKRD45, GRIFIN, HAPLN4, COBL, GRIN2D,
GABRQ, GAL3ST1, DIRAS1, ATIC, ANXA1, ABTB3, ACOT6, ALDH2, HES3, ARHGEF9, ADAM22, HOXC11, CYP7B1, CDHR4, ASCL2, CD6, CNTN6, GATM, DGLUCY, CFAP410, DMRT1, ABO, EPHA2, CD86, CFTR,
CEBPE, GLT1D1, CYLC1, DRC1, AMPD3, CABS1, COX8C, CHAF1B, COX7B2, BRME1, AJUBA, FCER2, EFCAB9, C11orf65, HKDC1, CFAP206, CDK5R2, ACP5, CD53, GTF3C4, DKK1, DAPK2, FKBP10, COPG2, CLPS,
GNGT2, HIPK4, CDV3, CAPSL, ADGRD1, CHRNA9, GPR37L1, ALOX12, GPR135, HERC5, CDH20, CLMB, ATP13A4, HAS2, GAN, FBXO17, AGXT, CXorf65, C17orf67, GPR160, CYSLTR1, AIRE, ANKRD27, GLIS2, HYCC2,
CLNK, GABRA4, GRP, GNAT2, FAM184B, GPHA2, ADH4, CCND2, BNC2, FADS2, ATP1A4, AURKC, HORMAD1, AARD, GALR2, CDH10, ARHGAP9, DAG1, CXCL10, COLEC12, CCNE1, GSG1, FXYD6, HPCA, CBR3,
DNAJB13, CDKN2A, CDH15, ATP2B2, C1QTNF2, FUT9, BBX, ERAS, ADRA2A, DNMT3L, BCAM, BCL11A, BMP1, C1orf210, CDC42EP3, AADAC, CRMP1, CHGB, CALN1, APOBEC2, ACTA2, FGF17, ADCY7, ELAVL3, CAPN2,
GPR62, AP1S3, CYP2S1, CPXM1, CFAP43, GRIN2C, ANKRD44, ASIC1, DDX4, CMBL, DCT, DSPP, DLK1, CA6, FJX1, ABI3, COL9A2, CNTFR, FZD10, FASTKD2, AK7, GFM2, CYP3A7, TWNK, ADAM20,
CHRNA5, CXXC5, AASS, EHBP1L1, CFAP161, FBXO24, B3GNT5, ATOH7, FOXR1, CDKL4, ADAM19, DLEU7, HOXB8, EGR4, FBXO11, AIM2, GABRB3, ALOX15, DYNC1I1, HS3ST4, CDC42EP5, ATF3, FZD8, FANCD2, HLF,
AQP3, B4GALNT3, CPZ, FASTKD5, CCND1, DEPDC7, ACOXL, AKAP19, CLSTN3, CILP2, GABRA3, CLCA3P, GALR3, CIDEC, CLDN1, EN2, GBP2, GPRIN1, GDF15, GADD45B, CACNB3, CYB561, B3GNT3, ATP1B2, CARD9,
CD3E, ABCA1, GALNT7, GNAI1, BCL2L10

Set: mRNA_SOX2_19796622
Study: PMID:19796622
